Organism: Mus musculus
Source: Enrichr library MGI Mammalian Phenotype Level 4 2024
Set type: genes associated with a phenotype
Resource: http://www.informatics.jax.org/

Genes (56):
Il3ra, Tnfrsf11a, Ctsg, Tnfrsf9, Cdh5, Rbm15, Zfpm1, Osmr, Pklr, Vhl, Cbfa2t3, Trp53, Flt3l, Kmt2a, Lrfn2, Cebpa, Kitl, Mecom, Raf1, Ep400, Tet2, Kras, Ikzf1, Hmgb3, Flt3,
Plcd1, Oprm1, Il2rb, Cd34, Jak2, Ank1, Asxl1, Mxd1, Fgf2, Sos1, Il31ra, Gata1, Ldha, Nckap1l, Etv6, Sac3d1, Csf3r, Trib1, Arid4a, Npm1, Rbl1, Runx1, Crebbp, Ptpn11, Stat1,
Spi1, Cebpe, Il6st, Hoxa9, Lmo2, Ang

Gene list: Abnormal Common Myeloid Progenitor Cell Morphology MP:0006410
